Organism: Macaca mulatta
Source: Gene Ontology annotations
Aspect: biological process
Evidence codes: IBA biological aspect of ancestor

Genes annotated directly (3):
- ADRB1 (adrenoceptor beta 1): involved in, IBA
- ADRB2 (adrenoceptor beta 2): involved in, IBA
- ADRB3 (adrenoceptor beta 3): involved in, IBA

GO term: norepinephrine-epinephrine-mediated vasodilation involved in regulation of systemic arterial blood pressure
A process that results in an increase in the diameter of an artery during the norepinephrine-epinephrine response to blood pressure change.
Identifier: GO:0002025
Synonyms: noradrenaline-adrenaline vasodilation involved in regulation of blood pressure; norepinephrine-epinephrine vasodilation during blood pressure regulation; vasodilation by norepinephrine-epinephrine involved in regulation of systemic arterial blood pressure
Parent terms: is a negative regulation of systemic arterial blood pressure; is a vasodilation; part of regulation of systemic arterial blood pressure by norepinephrine-epinephrine
